Organism: Homo sapiens
Source: Enrichr library Orphanet Augmented 2021
Set type: genes associated with a disease
Resource: http://www.orphadata.org/

Genes (101):
- ITGB7 (integrin subunit beta 7)
- FCMR (Fc mu receptor)
- ADAM8 (ADAM metallopeptidase domain 8)
- B2M (beta-2-microglobulin)
- VNN2 (vanin 2)
- MYD88 (MYD88 innate immune signal transduction adaptor)
- TNF (tumor necrosis factor)
- PSME1 (proteasome activator subunit 1)
- TRIM34 (tripartite motif containing 34)
- OAS1 (2'-5'-oligoadenylate synthetase 1)
- NCF1C (neutrophil cytosolic factor 1C (pseudogene))
- ICAM3 (intercellular adhesion molecule 3)
- TNFRSF14 (TNF receptor superfamily member 14)
- SELL (selectin L)
- GMIP (GEM interacting protein)
- ITGB2 (integrin subunit beta 2)
- PYCARD (PYD and CARD domain containing)
- IKBKE (inhibitor of nuclear factor kappa B kinase subunit epsilon)
- SQOR (sulfide quinone oxidoreductase)
- OSTF1 (osteoclast stimulating factor 1)
- DOK2 (docking protein 2)
- RAC2 (Rac family small GTPase 2)
- THEMIS2 (thymocyte selection associated family member 2)
- NMI (N-myc and STAT interactor)
- IRF2 (interferon regulatory factor 2)
- TINF2 (TERF1 interacting nuclear factor 2)
- STK10 (serine/threonine kinase 10)
- ELF1 (E74 like ETS transcription factor 1)
- PRKCD (protein kinase C delta)
- SP110 (SP110 nuclear body protein)
- RELB (RELB proto-oncogene, NF-kB subunit)
- CARD16 (caspase recruitment domain family member 16)
- TNFAIP3 (TNF alpha induced protein 3)
- RTP4 (receptor transporter protein 4)
- TAP1 (transporter 1, ATP binding cassette subfamily B member)
- NCF2 (neutrophil cytosolic factor 2)
- NCF4 (neutrophil cytosolic factor 4)
- DENND2D (DENN domain containing 2D)
- IFI35 (interferon induced protein 35)
- OASL (2'-5'-oligoadenylate synthetase like)
- CD48 (CD48 molecule)
- IL4R (interleukin 4 receptor)
- SH3BGRL3 (SH3 domain binding glutamate rich protein like 3)
- GSDMD (gasdermin D)
- LSP1 (lymphocyte specific protein 1)
- RIPK3 (receptor interacting serine/threonine kinase 3)
- TCIRG1 (T cell immune regulator 1, ATPase H+ transporting V0 subunit a3)
- RIN3 (Ras and Rab interactor 3)
- ELF4 (E74 like ETS transcription factor 4)
- ARPC1B (actin related protein 2/3 complex subunit 1B)
- APOBR (apolipoprotein B receptor)
- TAPBPL (TAP binding protein like)
- NCF1B (neutrophil cytosolic factor 1B (pseudogene))
- PCED1B (PC-esterase domain containing 1B)
- UBA7 (ubiquitin like modifier activating enzyme 7)
- RAB27A (RAB27A, member RAS oncogene family)
- S1PR4 (sphingosine-1-phosphate receptor 4)
- TRIM21 (tripartite motif containing 21)
- LGALS9 (galectin 9)
- PSMB9 (proteasome 20S subunit beta 9)
- ADGRE5 (adhesion G protein-coupled receptor E5)
- STXBP2 (syntaxin binding protein 2)
- NOD2 (nucleotide binding oligomerization domain containing 2)
- PSMB8 (proteasome 20S subunit beta 8)
- BCL2A1 (BCL2 related protein A1)
- IRF1 (interferon regulatory factor 1)
- ZC3H12A (zinc finger CCCH-type containing 12A)
- DEF6 (DEF6 guanine nucleotide exchange factor)
- ZFP36 (ZFP36 zinc finger CCCH-type)
- OAS2 (2'-5'-oligoadenylate synthetase 2)
- ARHGDIB (Rho GDP dissociation inhibitor beta)
- TRADD (TNFRSF1A associated via death domain)
- IRF9 (interferon regulatory factor 9)
- SHKBP1 (SH3KBP1 binding protein 1)
- CD52 (CD52 molecule)
- APOL3 (apolipoprotein L3)
- SCAMP2 (secretory carrier membrane protein 2)
- IL1RN (interleukin 1 receptor antagonist)
- IFI30 (IFI30 lysosomal thiol reductase)
- HCST (hematopoietic cell signal transducer)
- CTSS (cathepsin S)
- CASP1 (caspase 1)
- PSMB10 (proteasome 20S subunit beta 10)
- IL10RB (interleukin 10 receptor subunit beta)
- IL2RG (interleukin 2 receptor subunit gamma)
- BCL3 (BCL3 transcription coactivator)
- PARP9 (poly(ADP-ribose) polymerase family member 9)
- WAS (WASP actin nucleation promoting factor)
- STX11 (syntaxin 11)
- SELPLG (selectin P ligand)
- VASP (vasodilator stimulated phosphoprotein)
- PARP12 (poly(ADP-ribose) polymerase family member 12)
- MOB3A (MOB kinase activator 3A)
- IRF7 (interferon regulatory factor 7)
- RHOG (ras homolog family member G)
- RGS19 (regulator of G protein signaling 19)
- FERMT3 (FERM domain containing kindlin 3)
- PTPN6 (protein tyrosine phosphatase non-receptor type 6)
- GPSM3 (G protein signaling modulator 3)
- FBXO6 (F-box protein 6)
- BATF (basic leucine zipper ATF-like transcription factor)

Gene set: Waldenstrom macroglobulinemia ORPHA:33226
